methylosome
Drosophila melanogaster, Gene Ontology annotations

A large (20 S) protein complex that possesses protein arginine methyltransferase activity and modifies specific arginines to dimethylarginines in the arginine- and glycine-rich domains of several spliceosomal Sm proteins, thereby targeting these proteins to the survival of motor neurons (SMN) complex for assembly into small nuclear ribonucleoprotein (snRNP) core particles. Proteins found in the methylosome include the methyltransferase JBP1 (PRMT5), pICln (CLNS1A), MEP50 (WDR77), and unmethylated forms of SM proteins that have RG domains.

Identifier: GO:0034709
Synonyms: 20S methylosome; 20S methyltransferase complex
Parent terms: is a methyltransferase complex; part of cytoplasm
Aspect: cellular component
Evidence codes: IEA electronic annotation

Genes annotated directly (1):
- icln (icln): part of, IEA
